Organism: Pseudomonas aeruginosa PAO1
Source: Gene Ontology annotations
Aspect: biological process
Evidence codes: IMP mutant phenotype

Genes annotated directly (1):
- phoU (phosphate uptake regulatory protein PhoU): involved in, IMP PMID:8083184

GO term: negative regulation of positive chemotaxis
Any process that stops, prevents, or reduces the frequency, rate or extent of the directed movement of a motile cell or organism towards a higher concentration in a concentration gradient of a specific chemical.
Identifier: GO:0050928
Synonyms: down regulation of positive chemotaxis; down-regulation of positive chemotaxis; downregulation of positive chemotaxis
Parent terms: is a negative regulation of chemotaxis; is a regulation of positive chemotaxis
Regulates: negatively regulates positive chemotaxis
